Organism: Homo sapiens
Source: miEAA, GO Annotations indirect mature

microRNAs (11):
hsa-miR-8079, hsa-miR-640, hsa-miR-4638-5p, hsa-miR-16-5p, hsa-miR-6821-3p, hsa-miR-6790-3p, hsa-miR-335-5p, hsa-miR-4765, hsa-miR-615-3p, hsa-miR-1245a, hsa-miR-1-3p

microRNA set: regulation of dopamine biosynthetic process (GO:1903179)
